# Sturge-Weber Syndrome

Organism: Homo sapiens
Source: Enrichr library DisGeNET
Set type: genes associated with a disease
Resource: https://www.disgenet.org

Genes (10):
- ALDH18A1 (aldehyde dehydrogenase 18 family member A1)
- EDN1 (endothelin 1)
- FN1 (fibronectin 1)
- GNAQ (G protein subunit alpha q)
- HIF1A (hypoxia inducible factor 1 subunit alpha)
- KDR (kinase insert domain receptor)
- RASA1 (RAS p21 protein activator 1)
- SNAP29 (synaptosome associated protein 29)
- TEK (TEK receptor tyrosine kinase)
- VEGFA (vascular endothelial growth factor A)
